Organism: Mus musculus
Source: Rat Genome Database disease ontology annotations
Evidence codes: IAGP association of genotype and phenotype; ISO sequence orthology

Genes annotated directly (1):
- Atxn7 (ataxin 7): IAGP from MouseDO; ISO from OMIM; ISO from ClinVar PMID:25741868

Disease: spinocerebellar ataxia 7
An autosomal dominant cerebellar ataxia that is characterized by ataxia, progressive vision loss, and failure to thrive, has material basis in mutation in the ATXN7 gene.
Identifier: DOID:0050958
Synonyms: ADCA, type II; autosomal dominant cerebellar ataxia, type II; olivopontocerebellar atrophy 3; olivopontocerebellar atrophy III; OPCA3; OPCA III
Parent terms: is a autosomal dominant cerebellar ataxia; is a olivopontocerebellar atrophy
